Organism: Bos taurus
Source: Gene Ontology annotations
Aspect: molecular function
Evidence codes: IBA biological aspect of ancestor; IEA electronic annotation; ISS sequence or structural similarity

Genes annotated directly (4):
- EIF2AK2: enables, IEA
- EIF2AK1: enables, IBA
- EIF2AK4: enables, IEA; IBA
- EIF2AK3: enables, ISS; IBA; IEA

GO term: eukaryotic translation initiation factor 2alpha kinase activity
Catalysis of the reaction: ATP + [eukaryotic translation initiation factor 2 alpha subunit] = ADP + [eukaryotic translation initiation factor 2 alpha subunit] phosphate.
Identifier: GO:0004694
Parent terms: is a protein serine/threonine kinase activity
